# response to nerve growth factor

Organism: Mus musculus
Source: Gene Ontology annotations
Aspect: biological process
Evidence codes: IEA electronic annotation

A process that results in a change in state or activity of a cell or an organism (in terms of movement, secretion, enzyme production, gene expression, etc.) as a result of a nerve growth factor stimulus.

Genes annotated directly (2):
- Avp (arginine vasopressin): involved in, IEA
- Kcnc1 (potassium voltage gated channel, Shaw-related subfamily, member 1): involved in, IEA

Further genes annotated to more specific terms (54):
- Acap2 (ArfGAP with coiled-coil, ankyrin repeat and PH domains 2)
- Akt1 (Akt serine/threonine kinase 1)
- Arf6 (ARF GTPase 6)
- Bdnf (brain derived neurotrophic factor)
- Bptf (bromodomain PHD finger transcription factor)
- Calca (calcitonin/calcitonin-related polypeptide, alpha)
- Cbl (Cbl proto-oncogene)
- Cd2ap (CD2-associated protein)
- Cdc5l (cell division cycle 5-like)
- Cdc5lrt8 (cell division cycle 5 like, retrotransposed 8)
- Cdc5lrt9 (cell division cycle 5 like, retrotransposed 9)
- Cib1 (calcium and integrin binding 1)
- Coro1a (coronin, actin binding protein 1A)
- Creb1 (cAMP responsive element binding protein 1)
- Crk (Crk proto-oncogene, adaptor protein)
- Csnk1e (casein kinase 1, epsilon)
- Cstf2 (cleavage stimulation factor, 3' pre-RNA subunit 2)
- Dlg1 (discs large MAGUK scaffold protein 1)
- Dync1li1 (dynein cytoplasmic 1 light intermediate chain 1)
- Dync1li2 (dynein, cytoplasmic 1 light intermediate chain 2)
- E2f1 (E2F transcription factor 1)
- Eef2 (eukaryotic translation elongation factor 2)
- Eef2k (eukaryotic elongation factor-2 kinase)
- Ehd1 (EH-domain containing 1)
- Foxo3 (forkhead box O3)
- Gria1 (glutamate receptor, ionotropic, AMPA1 (alpha 1))
- Gria2 (glutamate receptor, ionotropic, AMPA2 (alpha 2))
- Grip1 (glutamate receptor interacting protein 1)
- Hes1 (hes family bHLH transcription factor 1)
- Kidins220 (kinase D-interacting substrate 220)
- Lcn2 (lipocalin 2)
- Magi2 (membrane associated guanylate kinase, WW and PDZ domain containing 2)
- Micall1 (microtubule associated monooxygenase, calponin and LIM domain containing -like 1)
- Nfkb1 (nuclear factor of kappa light polypeptide gene enhancer in B cells 1, p105)
- Ngf (nerve growth factor)
- Ntf3 (neurotrophin 3)
- Ntf5 (neurotrophin 5)
- Ntrk1 (neurotrophic tyrosine kinase, receptor, type 1)
- Ntrk2 (neurotrophic tyrosine kinase, receptor, type 2)
- Ntrk3 (neurotrophic tyrosine kinase, receptor, type 3)
- Parp1 (poly (ADP-ribose) polymerase family, member 1)
- Ptpn1 (protein tyrosine phosphatase, non-receptor type 1)
- Rab35 (RAB35, member RAS oncogene family)
- Rap1a (Rap1a member of RAS oncogene family)
- Rapgef1 (Rap guanine nucleotide exchange factor (GEF) 1)
- Rapgef2 (Rap guanine nucleotide exchange factor (GEF) 2)
- Sh3gl2 (SH3-domain GRB2-like 2)
- Shoc2 (Shoc2, leucine rich repeat scaffold protein)
- Sort1 (sortilin 1)
- Stmn2 (stathmin-like 2)
- Tac1 (tachykinin 1)
- Tmem108 (transmembrane protein 108)
- Usp8 (ubiquitin specific peptidase 8)
- Wasf1 (WASP family, member 1)

Identifier: GO:1990089
Synonyms: response to nerve growth factor stimulus
Parent terms: is a response to growth factor
Child terms with annotated genes: cellular response to nerve growth factor stimulus (54)
